Transcription factor: MEF2B (myocyte enhancer factor 2B) (part 1 of 3)
Species: Homo sapiens
Database: UniBind robust binding sites
Method: ChIP-seq peaks with a well-placed motif match, within 1000 bases of a transcription start site; from most of the collection's experiments

Genes with a site, most supported first (6260):
FSD2 GNAS MEF2C TRIM38 TARS2 FMO4 METTL25 CCDC59 CCNB1IP1 MRTFA HDAC9 ABCB4 MACF1 RNU5D-1 DNAJB4 AC103591.3 HJV ENSG00000289834 BTRC LINC02909 MDM2 TRAJ11 TRAJ10 RNU5A-1 MEF2A
AC068234.3 SP2 ENSG00000264920 ZNF614 DNAJB2 MIR1284 PNRC1 LOC105375924 ISG15 AL645608.1 ACADM ENSG00000230863 RNVU1-6 ENSG00000233396 AC239799.2 ARHGEF2-AS2 MIR5187 RABGAP1L-AS1 DEPP1 ANK3 WEE1 FNBP4 ENSG00000289259 MALAT1 AP000769.2
ABCD2 NR4A1 UQCC6 MAP1LC3B2 ANKRD40 AC132872.1 LINC01970 NEDD4L TMED1 C19orf38 TOMM40 ENSG00000267282 FOSB ZC3H4 ENSG00000288986 PDCL3 MARCHF7 AC009961.1 AC099541.1 SLC49A4 HSPBAP1 CCNL1 NREP RAPGEF6 H2BC5
ENSG00000289117 ENSG00000291338 HMGA1 ENSG00000288879 PM20D2 SYNE1 HSPB1 ENSG00000289461 NFX1 ENSG00000289123 GSN RPL11 TAF12 AL360012.1 RNU11 OSBPL9 JUN ENSG00000290013 RNVU1-2A PRKAB2 ENSG00000180867 AC242426.2 SYT11 MIR9-1HG SDE2
ENSG00000289341 PARP1 LOC124904530 LINC01348 KLF6 ENSG00000288755 CDC123 NUDT5 AL592430.2 EGR2 ZNF503-AS1 LZTS2 ABLIM1 ENSG00000289518 ZBED5 ZBED5-AS1 MADD-AS1 MS4A1 ENSG00000269514 PCBP2 NACA TXNRD1 RPL30P12 ZCCHC8 AC127002.2
SBNO1 SBNO1-AS1 MIR8072 ENSG00000279581 CPAP GPR18 RNU6-8 AL139099.1 ENSG00000214900 RNU6-1 ABHD17C AC023302.1 ENSG00000261448 ENSG00000288983 RNU6-1262P ENSG00000197943 CCL3 MMD ENSG00000290039 MED16 RNU6-9 TMEM259 RNU6-2 IER2 PPP1R15A
BAX RHOB ENSG00000290108 LINC01460 DUSP19 SHLD1 ENSG00000227710 ITPR1 ITPR1-DT FOXP1 PCNP AC108673.2 FAM43A SLC25A4 MAST4 ENSG00000229666 HOMER1 C5orf15 GRPEL2 ENSG00000285736 MAD2L1BP GTPBP2 PHF3 SLC17A5 SYNCRIP
CCDC28A CCDC28A-AS1 TXLNB GTF2I PHTF2 OXR1 PTK2 TLE4 PTCH1 ZNF367 AL133477.2 PTPA AL161785.2 OFD1 TRAPPC2 BCOR ENSG00000237025 RERE IFI6 RCC1 SNHG3 ENSG00000238063 RNU5F-1 ITGB3BP EFCAB7
MIR186 NSRP1P1 MYBPHL TRIM33 MAB21L3 ENSG00000203804 PEA15 FCRLA RABGAP1L RGS1 LINC01353 LINC02608 AC092803.1 AC092803.4 ATF3 ENSG00000270708 LOC105372984 ENSG00000289377 KMO LINC02642 ZEB1-AS1 TFAM AL133551.1 IFIT3 TM9SF3
RPS15AP29 SMC3 ENSG00000226900 PRRG4 FBXO3 RAG1 TRAF6 ENSG00000280331 ENSG00000288788 NXF1 ENSG00000256189 FAM76B CEP57 LINC02550 COX7CP3 ENSG00000289391 AC005293.1 KLRC4 ENSG00000255819 MANSC1 IRAG2 PRICKLE1 COX14 AC074032.1 LIMA1
CS ENSG00000257303 RPL21P18 FAM149DP ENSG00000279176 MIR4496 LINC00427 HMGB1 SPRY2 ENSG00000289878 TRAJ54 TRAJ55 TRAJ22 TRAJ12 PSMA6 MIR4708 ENSG00000270591 MIR628 MNS1 FAM81A RNU5B-1 ENSG00000289992 MAP2K5 MAP2K5-DT CSK
ENSG00000291212 SRRM2 SRRM2-AS1 TNFRSF17 AC009152.3 SYT17 ENSG00000289336 AC090617.1 NUP88 RPAIN TXNDC17 KIAA0753 LOC122526780 ALOXE3 CCL3L3 RN7SL756P GRB2 H3-3B LOC105274304 TEPSIN NDUFAF8 CABLES1 KLHL14 ZNF24 TCF4
AC064801.1 ENSG00000279397 AC011446.3 AC008738.1 ZNF790-AS1 LINC01480 RTN2 IL4I1 NLRP4 ARHGAP25 TMEM131 TXNDC9 EIF5B MCM6 STK17B KLF7 MIR7845 ENSG00000233143 SP140 SP110 DGKD AC097713.3 ENSG00000287886 AL357033.3 YPEL1
TNRC6B ACO2 CAND2 TRAK1 RHOA TCTA ENSG00000290318 MIR5193 CD86 PARP15 ATP2C1 AC117394.2 ENSG00000289885 TBL1XR1 PIK3CA LINC02026 AC108471.3 JCHAIN CXCL11 MRPL1 RAD1 BRIX1 MRPS30 MRPS30-DT CD180
ENSG00000249372 ENSG00000249112 LINC02240 RNF14 NR3C1 LINC01484 MAK KIAA0319 CMAHP PRRT1 PPT2 ENSG00000289988 AKAP7 VNN2 SLC2A12 ENSG00000290029 NHSL1 ACTB NT5C3A CLDN12 ENSG00000273299 CDK14 AC004917.1 ENSG00000292309 ENSG00000241102
AKR1B1 MTPN ZNF398 RHEB SLC39A14 PNOC AC021678.2 ANK1 CHRNA6 RNU6ATAC32P RN7SL760P E2F5 TRIB1 PCAT2 RNU6-677P RNU6-669P AL359710.1 RAD23B RGS3 TOR4A KLHL15 ENSG00000289068 ENSG00000289570 DNAAF6 NUP62CL
ENSG00000270620 ARID1A ENSG00000290006 LOC105376892 AL353622.2 TRNAU1AP ENSG00000217897 LINC01562 LOC124904219 CD53 CHD1L FALEC ARNT KCNN3 LMNA VDAC1P9 CD48 LY9 MPC2 DCAF6 ENSG00000231424 KLHL20 LINC01686 ENSG00000232296 SLC41A1
ENSG00000286619 RHEX ENSG00000271680 FCMR TRAF3IP3 KRT18P12 ITPKB-IT1 ENSG00000229228 ENSG00000289057 OPN3 CHML AL133390.1 LOC105378305 PBLD LDB3 RNU1-19P PANK1 OLMALINC ENSG00000289301 CASP7 SBF2-AS1 EIF4G2 LOC101928053 CALCB LMO2
MIR4487 GLYATL2 SLC22A11 RASGRP2 C11orf24 LOC105369363 AP001189.5 DLG2 PICALM ENSG00000254699 CTSC LOC101929174 ALKBH8 FLI1 KCNJ1 CLEC2D CLECL1P GABARAPL1 KLRC2 ENSG00000255641 ANO6 TMT1A ITGB7 IFNG-AS1 ENSG00000289283
RNA5SP368 MIR620 AC122688.2 USPL1 N4BP2L2 ELF1 AL512506.1 ENSG00000230731 MRPS31P5 LMO7 RN7SKP9 HNRNPC TRD-AS1 TRAJ35 TRAJ36 LRP10 MIA2 MIA2-AS1 CDKL1 AL359397.1 TTC8 ASB2 LOC124903372 NSMCE3 USP3
MIR422A PIAS1 ENSG00000260657 MIR4513 AC087286.4 SNRPA1 SNRPA1-DT ZC3H7A PRRT2 ENSG00000238045 ENSG00000280893 SHCBP1 AC012181.1 SNORD118 LINC02090 EPN2-AS1 NF1 ENSG00000265118 CCL5 ENSG00000279775 ENSG00000280295 TOB1 TOB1-AS1 SUPT4H1 ENSG00000265262
ICAM2 POLG2 ENSG00000227036 ENSG00000265342 AC145207.1 VAPA AC006238.1 PRELID3A LDLRAD4 AC012588.1 BCL2 CIRBP DAZAP1 ENSG00000239524 ZNF561 ZNF561-AS1 TRMT1 PKN1 ENSG00000290070 ZNF85 ECH1 MAP3K10 ENSG00000280014 ENSG00000213904 ERCC1
DACT3 DACT3-AS1 AC017053.1 RNU6-1081P ROCK2 RAD51AP2 LINC00486 RASGRP3 MAP4K3 CCT4 LOC105369167 LINC01888 AC007881.2 RNU2-63P LOC105374852 LOC105373496 NR4A2 CYTIP PSMD14-DT DHRS9 METTL5 PDK1 BARD1 SNHG31 TMX4
ENSG00000229766 RPL12P12 AL121759.2 MROH8 RPN2 BCAS4 ZNF217 ENSG00000124097 LSM14B ENSG00000289236 LOC105372725 ATP5PF GABPA UMODL1-AS1 AP001625.2 CNOT10 ENSG00000287958 DAG1 HESX1 LNP1 NFKBIZ AC092468.1 POLQ Y_RNA LINC00881
ENSG00000289409 USP13 MAGEF1 ENSG00000224187 TPRG1 ENSG00000234076 PGM2 RBM47 EXOC1-AS1 RUFY3 ANKRD17 SDAD1 SCPPPQ1 RNU6-112P LINC02172 NOAZFP RN7SL446P PALLD CLCN3 ACSL1 SORBS2 LRRC14B ENSG00000248693 SUB1 PDE4D
ZSWIM6 ENSG00000288936 CWC27 AC010273.2 IQGAP2 MIR4280 PAM AC109464.1 ENSG00000249881 SYNPO-AS2 ENSG00000253244 LINC01011 ENSG00000219314 LNC-LBCS RIPOR2 LOC105374981 H4C2 HLA-DOB MIR3934 ATP6V0CP3 SRF EXOSC8P1 MICAL1 LINC01013 LOC102723690
ENSG00000272446 HIVEP2 ENSG00000236591 MTRF1L LINC02901 LOC124901449 ENSG00000226032 SUN1 TNRC18 ENSG00000233108 SNX10 TAX1BP1 VOPP1 AC003991.1 SGCE SRPK2 SMIM30 ENSG00000289630 UBN2 ABCB8 AC010973.1 SMARCD3 AC005486.1 MYOM2 FDFT1
ENSG00000289514 ENSG00000254131 ASPH LY96 LOC105375903 VIRMA VIRMA-DT AP003472.2 SYBU ENSG00000225885 PLEC RN7SL592P RIC1 INCR1 UHRF2 RIGI ENSG00000232920 ZFAND5 ENSG00000288865 ENSG00000286850 HEMGN ANP32B ENSG00000259953 FAM9B POLA1
DIAPH2 DRP2 TSC22D3 TMLHE KDM5D KDM5D-DT GNB1 CAMTA1 ENSG00000237436 SLC2A5 KIF1B MTOR-AS1 RNU5E-1 AL021155.5 DHRS3 ENSG00000288927 RNU1-1 AL137802.2 ENSG00000285853 RNU1-2 ENSG00000226396 ECE1 LINC00339 LINC01635 ENSG00000289694
CDC42 SRSF10 MIR4425 FGR FABP3 CAP1 NFYC LOC124904721 RNU6-369P RNU5E-6P EPS15-AS1 SCP2 IFT25 TMEM59 DNAI4 MIER1 ENSG00000289394 PRKACB SAMD13 DNAI3 ZNHIT6 HS2ST1 ENSG00000267561 AC099063.1 CCDC18
FRRS1 DBT ENSG00000230287 EEIG2 TXNIP ENSG00000280649 RNVU1-27 ENSG00000206828 LINC00869 POGZ ILF2 DENND4B ENSG00000289935 SLC39A1 CREB3L4 RPS27 ENSG00000203761 SEMA4A MEF2D FCRL2 CD1C SLAMF6 NTMT2 IER5 ENSG00000289589
AL078645.1 AL136987.1 PTPRC IL10 BPNT1 MARK1 LINC02817 AL513314.1 LOC102723834 TMEM63A ENSG00000270598 LINC02815 C1orf198 ENSG00000223393 RN7SL299P AL161640.2 COX20 BX323046.2 ENSG00000233117 FAM107B APBB1IP RNU6-946P BAMBI MIR604 SVIL
ENSG00000234811 SNORD3J ENSG00000277757 BMS1P1 PRKG1 CTNNA3 RPL21P92 HNRNPH3 ENSG00000213025 HK1 COL13A1 AGAP11 BMS1P3 ENSG00000272508 PANK1-AS1 ENSG00000280560 ANKRD1 FRA10AC1 AL355490.2 KAZALD1-DT ITPRIP VWA2 FAM204A LINC00867 CD81
EIF3F MIR6124 SOX6 BDNF LINC02755 LINC02546 AC068205.1 MPEG1 AP002358.1 STX3 AP000640.1 MS4A14 MS4A8 CYB561A3 ENSG00000285388 RTN3 MACROD1 AP000769.6 RN7SL309P KAT5 AP001107.3 PELI3 NARS2-AS1 PCF11 CREBZF
AP005436.3 TAF1D BKGD ENSG00000284057 MRE11 ANKRD49 RPS6P17 DCUN1D5 POU2AF1 SIK2 HTR3A SIK3 AP000936.1 JAML SORL1 ENSG00000289398 PRDM10 PRDM10-DT NINJ2-AS1 SLC2A3 AICDA CLEC7A KLRC3 BORCS5 RPL13AP20
ATF7IP RERG-AS1 RERG AC087239.1 ENSG00000289928 RASSF8 ENSG00000274075 ALG10 ENSG00000240759 AC009464.1 AC121338.1 TUBA1B ENSG00000258017 TUBA1A AC012531.1 ENSG00000250432 LINC02381 NCKAP1L AC025162.2 RNA5SP362 TMBIM4 ENSG00000228144 CPM BEST3 AC009522.1
ENSG00000258290 LOC105369908 VEZT RNU6-735P PGAM1P5 APAF1 ENSG00000289557 AC089985.1 IFT81 NAA25 SPRING1 RNU4-1 AL139081.2 CCDC169 CCDC169-SOHLH2 LHFPL6 ENSG00000215483 TSC22D1 ENSG00000225727 ENSG00000251015 RB1 RB1-DT CAB39L SETDB2 ENSG00000176882
MIR3613 AL158195.1 INTS6 LMO7-AS1 SLAIN1 ENSG00000229723 TRAV22 ENSG00000259003 ENSG00000259054 SDR39U1 ENSG00000258744 MIR4503 SAMD4A PSMA3 TIMM9 KIAA0586 HIF1A-AS3 AL355076.2 ENSG00000258623 GTF2A1 GTF2A1-AS1 AL135818.1 HSP90AA1 NIPA2 OIP5-AS1
ZNF106 SHC4 SLC27A2 DENND4A ANP32A ENSG00000245750 TLE3 ENSG00000261606 MORF4L1 ENSG00000254779 LOC105370947 ENSG00000291159 DET1 ENSG00000173867 IDH2 ENSG00000259685 MCTP2 ENSG00000251209 MTCO3P24 MTND4LP24 ENSG00000262322 MTND3P13 AC133065.1 MIR365A BMERB1
COQ7 COQ7-DT ZNF267 ENSG00000280376 ENSG00000261725 COG4 SF3B3 ENSG00000279591 AC009054.2 ENSG00000260479 AC099524.1 ENSG00000289733 ENSG00000268804 AC092723.5 AC135782.3 DEF8 SPATA22 SLC2A4 PER1 RPL17P43 PIPOX ENSG00000263709 RNU6-1034P RDM1 DUSP14
ENSG00000279602 ASB16 HOXB3 NME1-NME2 NME1 MSI2 MTMR4 ENSG00000289147 MAP2K6 WBP2 AC016168.1 SEC14L1 AC111170.1 ENSG00000267737 RNU6-638P CLUL1 LINC01895 RAB31 ABHD3 RN7SL97P ENSG00000267583 ENSG00000267764 ME2 ENSG00000277324 ATP8B1-AS1
ENSG00000286186 FEM1A AC005523.1 ICAM1 ICAM5 ICAM4-AS1 ENSG00000267174 YJU2B BABAM1 ENSG00000269307 IL12RB1 AC005759.1 BNIP3P39 CCNE1 AC008507.2 ENSG00000289378 HSPB6 PROSER3 ENSG00000288919 RAB4B ENSG00000171570 SMG9 SPIB ENSG00000289950 CTU1
ENSG00000268889 HSPBP1 BRSK1 AC104794.2 AC016995.1 LINC02576 PNO1 DNAAF10 VAMP8 LMAN2L ENSG00000236847 AC016745.2 ENSG00000232101 TANK AC007556.1 DNAJC10 ENSG00000284084 ENSG00000290905 CASP8 KANSL1L AC006994.2 AC009974.2 SERPINE2 AC013726.1 ANKMY1
DUSP28 RN7SL498P AL035461.2 PLCB4 SPTLC3 GZF1 ENSG00000279322 AL121772.2 GINS1 HM13-AS1 RNA5SP481 CDK5RAP1 ENSG00000288878 PIGU GSS RIPOR3 RBM38 ENSG00000218018 ZNF831 LOC105372738 ENSG00000236056 DYRK1A ENSG00000205622 AP001619.1 ABCG1
RNA5SP492 IGLV8-61 IGLV3-25 ENSG00000231369 ENSG00000289489 CCDC117 XBP1 Z93930.2 MTMR3 ENSG00000272834 CSDC2 LOC105373044 VGLL4 RPL32 AC091493.1 PLCL2 KCNH8 ENSG00000230807 ENSG00000285539 LINC00877 GBE1 MYH15 PLCXD2 ZBTB20-AS5 RNU4-62P
RN7SL172P ADCY5 RPL32P3 TMCC1 ACP3 EPHB1 DZIP1L PLOD2 P2RY12 MME LRRC77P RNU4-38P AC008180.2 LAMP3 LOC107986163 IGF2BP2 FAM86EP ENSG00000253917 TMEM156 LIMCH1 COMMD8 LOC107986277 ANKRD17-DT SHROOM3 CCNI
ENSG00000289496 RASGEF1B HNRNPDL HELQ MRPS18C AFF1 NFKB1 UBE2D3 ENSG00000250740 LEF1-AS1 SNHG8 SNORA24 ARLN JADE1 ENSG00000286320 TBC1D9-AS1 LINC02363 ENSG00000286256 LINC01513 MIR6131 AC092336.1 LOC100132524 SKP2 LMBRD2 RANBP3L
NUP155 CARD6 NNT ENSG00000248092 ARL15 ENSG00000288957 ANKRD55-AS1 PIK3R1 ENSG00000248884 IQGAP2-AS1 MIR9-2 ARRDC3 ERAP2 AC009126.1 FER ENSG00000290027 ARL14EPL TNFAIP8 ENSG00000290020 LINC02863 C5orf24 TGFBI ENSG00000246323 CDC23 EGR1
ENSG00000289267 ZMAT2 FGF1 RNU6-588P ANXA6 AC025437.3 MIR3142HG LINC01411 NRN1 LY86 ENSG00000238076 RANBP9 AL160400.1 H2BC4 ENSG00000291336 AL021807.1 H3C12 MOG ENSG00000224372 NRM HCG27 AL662844.4 HLA-DQB1 SNRPC MAPK14
FGD2 TFEB BYSL MED20 ENSG00000288721 RCAN2 GSTA4 RN7SK ENSG00000230910 ENSG00000235357 GABRR1 MIR2113HG BEND3 ENPP1 TBPL1 LOC128092253 ENSG00000286646 AL591468.2 PEX3 ADAT2 RNA5SP221 EPM2A STXBP5-AS1 ZC3H12D PLEKHG1
TAGAP ENSG00000288845 Z97205.1 GPER1 MIR4655 AC092171.4 AC006483.2 PMS2 RPA3 IGF2BP3 SNX10-AS1 SKAP2 TAX1BP1-AS1 MIR4657 IKZF1 PEX1 FAM185A PIK3CG CBLL1 CBLL1-AS1 IFRD1 LSMEM1 ENSG00000004866 FEZF1 FEZF1-AS1
LINC-PINT TMEM140 KRABD3 LOC101929269 RN7SL303P CHMP7 ENSG00000289357 PTK2B FBXO16 SLC20A2 SNAI2 ENSG00000288761 ENSG00000254274 SLCO5A1 SLCO5A1-AS1 RNU6-1300P GDAP1 ENSG00000275386 AP000428.1 KLHL38 TYW2 SMARCA2 AL136980.1 IFNA2 AL157937.1
FBXO10 BANCR RNU6-1228P GNA14-AS1 FRMD3 LINC01508 SYK FAM120AOS ERCC6L2-AS1 ERCC6L2 AL133477.3 RNU6-918P ENSG00000277465 ABCA1 AL359182.1 PALM2AKAP2-AS1 GSN-AS1 RC3H2 MIR181A2HG FPGS DYNC2I2 KYAT1 TOR1A AL158207.2 AL157938.4
AL669970.2 STS CLCN4 TASL ENSG00000270499 CHST7 ATRX ENSG00000230312 RTL9 RHOXF1-AS1 RAP2C GPC3-AS1 LINC02243 SPRY3 HES4 NADK RNU1-8P AL357552.2 RNU6-304P CA6 DFFA MTHFR AC254633.1 PDPN ENSG00000236698
RCC2 ENSG00000290096 ENSG00000158747 MICOS10 MICOS10-DT ENSG00000270136 ZNF436 ZNF436-AS1 RNU6-1208P ENSG00000284657 RHCE MACO1 ENSG00000289452 AL512408.1 TENT5B WASF2 PHACTR4 YTHDF2 ENSG00000289291 TMEM200B RNA5SP42 SMAP2 LOC107984948 MAST2 ENSG00000227857
ENSG00000233664 MIR4422HG LINC01748 PDE4B GADD45A CTH FUBP1 ENSG00000284882 DDAH1 AC092807.2 AC092807.3 LMO4 GFI1 EVI5 TMED5 ENSG00000224093 BCAR3 MIR760 AL049796.1 LINC01776 S1PR1 CEPT1 DRAM2 PPM1J DCLRE1B
AP4B1 ATP1A1 LINC01762 SEC22B ENSG00000290121 RNVU1-31 POLR3C RNF115 LOC124904613 RNVU1-7 H2BC18 OTUD7B ENSA LOC112268239 PRUNE1 PI4KB AL391069.3 ADAR PYHIN1 ENSG00000232879 ENSG00000273112 HSPA6 ATF6 ATF6-DT MGST3
POU2F1 ANKRD36BP1 ENSG00000289466 PRRC2C MRPS14 ANGPTL1 TOR3A TOR1AIP1 AL353708.3 LOC124904478 ENSG00000229989 ZNF281 ENSG00000235121 LMOD1 UBE2T ENSG00000288925 PIK3C2B TRAF5 CENPF RRP15 MIA3 ENSG00000223282 ITPKB RAB4A RAB4A-AS1
COA6 COA6-AS1 ENSG00000286263 LNCATV LGALS8 LGALS8-AS1 AL359259.1 FH AKT3 RNA5SP82 WDR37 LINC02669 ASB13 LINC00707 ENSG00000285988 ITIH5 USP6NL USP6NL-AS1 UPF2 MINDY3 COMMD3 COMMD3-BMI1 ARHGAP21 MASTL YME1L1
WAC ENSG00000254635 MAP3K8 ENSG00000289874 EPC1 CREM AL392046.1 ZNF33B LOC105378268 MARCHF8 ENSG00000251079 ENSG00000290453 AC069547.2 UBE2D1 RHOBTB1 LOC107984236 JMJD1C TYSND1 ENSG00000289592 RNU6-833P SYNPO2L AC063962.1 SAMD8 LINC00856 AC067750.1
ATAD1 CFL1P1 STAMBPL1 IFIT2 IFIT1 KIF11 MYOF BLNK R3HCC1L KAZALD1 RNU2-59P GBF1 TAF5 ADD3 ADD3-AS1 MXI1 AL157786.1 NHLRC2 DCLRE1A SFXN4 BAG3 ABRAXAS2 RNU2-42P PTPRE HRAS
AC127526.4 STIM1 SMPD1 ZNF215 AC087280.2 SYT9-AS1 COX6CP5 Metazoa_SRP ZNF143 ZNF143-AS1 LINC02709 ENSG00000255400 CSRP3 NAV2-AS4 NAV2-AS3 ENSG00000254453 CSTF3 CSTF3-DT HIPK3 PAMR1 ENSG00000246250 AC010768.2 LOC101928894 DGKZ PSMC3
CELF1 ZDHHC5 CTNND1 FAM111A LINC02739 ENSG00000255139 MS4A7 MTA2 MARK2 FERMT3 PRDX5 TRMT112 LINC02724 SLC29A2 NPAS4 MIR6860 POLD4 AP003419.2 PRCP CCDC90B ENSG00000255234 ENSG00000255311 EED ENSG00000288809 LINC02756
SNORD6 SNORA32 SNORA1 SNORA8 SESN3 ENSG00000289383 LOC101928535 ATM PIH1D2 NKAPD1 ENSG00000256717 ENSG00000279771 ZPR1 BCL9L TRPC6P5 MIR100HG HYLS1 KCNJ5-AS1 RNU4ATAC16P ITFG2-AS1 ENSG00000258325 LINC02443 LPAR5 C12orf57 RNU7-1
U47924.2 EMG1 PHB2 ENSG00000290146 PEX5 AC018653.1 M6PR SMIM10L1 AC134349.1 RNU7-60P ARHGDIB ENSG00000255968 CCDC91 AC022364.1 SINHCAF ETFBKMT ENSG00000255760 FGD4 ALG10B ENSG00000289310 TMEM117 PLEKHA8P1 ENSG00000273015 ENSG00000289229 CCNT1
DDN SPATS2 TMBIM6 LARP4 CSRNP2 AAAS MAP3K12 HOXC9 HOXC4 ENSG00000273046 HOXC5 MIR615 COPZ1 AC034102.7 STAT2 NEMP1 TSFM SLC16A7 ENSG00000290896 ENSG00000255866 LINC02408 AC020656.2 ENSG00000257139 ENSG00000258168 KRR1
NAP1L1 BBS10 MRPL2P1 DCN ENSG00000257345 TMCC3 ENSG00000289510 CDK17 ACTR6 TXNRD1-AS1 C12orf75 ENSG00000289387 ENSG00000277715 TCP11L2 TMEM263 USP30 VHRT TRAFD1 PTPN11 TPCN1 HSPB8 PRKAB1 BICDL1 AC069234.1 ORAI1
SETD1B LINC01089 ARL6IP4 MTRFR RNU6-927P ADGRD1 EP400P1 ENSG00000238132 GJA3 RPL21 ENSG00000234772 ENSG00000275294 ENSG00000226703 HSPH1 FRY RN7SKP2 TPT1 ENSG00000170919 COG3 LCP1 LINC01198 LINC00462 FNDC3A DLEU2 ENSG00000233672
VPS36 CKAP2 CKAP2-DT AL353660.1 ENSG00000289644 MYCBP2-AS1 AL136442.1 MIR17HG GAPDHP22 TM9SF2 ENSG00000280734 AL139035.2 TPP2 ERCC5 ANG CHD8 TRDD3 TRAJ48 TRAJ40 REM2 DCAF11 NRL NFKBIA RPS29 RN7SL1
KTN1 KTN1-AS1 PRKCH-AS2 AL390816.1 FUT8 ENSG00000276116 TMEM229B ZFYVE26 RPL7AP5 ZFP36L1 ENSG00000289626 ACTN1 SNORD56B TMED10 AL691403.2 AF111167.1 ENSG00000289340 GPR65 PTPN21 CALM1 CCDC88C SERPINA9 C14orf132 AL158800.1 CYP46A1
PPP2R5C ENSG00000259088 RCOR1 GPR132 ARHGAP11B-DT ARHGAP11B LINC03034 NOP10 NUTM1 TSLIG3B ENSG00000137843 GCHFR TMEM87A GANC ELL3 SERF2 TRIM69 SHF AC051619.8 BLOC1S6 ENSG00000260170 SECISBP2L GNB5 ENSG00000259577 MYO5A
ATOSA RFX7 BNIP2 ENSG00000259238 ICE2 RORA-AS1 SNX1 CIAO2A TIPIN LINC02205 ENSG00000286696 MAN2C1 ENSG00000260274 EFL1 AC012291.2 AEN MFGE8 CHD2 MIR3175 NR2F2-AS1 ENSG00000259275 PRSS27 AC131391.1 ENSG00000262097 REXO5
ERI2 LCMT1 LCMT1-AS1 NSMCE1-DT IL21R LOC112694756 MYLK3 HDIP1 HEATR3 ENSG00000259843 LINC02168 CHD9 RBL2 ENSG00000280261 TK2 AC010542.4 RIPOR1 AC027682.4 CENPT TAT-AS1 AC099508.1 WWOX CMC2 CENPN ENSG00000286221
CMIP CYBA ANKRD11 ANKRD11-AS2 AC092120.1 WDR81 P2RX5 P2RX5-TAX1BP3 ATP2A3 RNF167 SLC25A11 SPAG7 AC004771.4 SLC16A13 ZBTB4 ENSG00000181222 MIR4521 AC118755.1 SCO1 ADPRM LINC00670 AC055811.1 ALKBH5 MIEF2 ENSG00000290659
ENSG00000262074 AC007952.4 SNORD3D ALDH3A2 ENSG00000233098 MAP2K3 SPAG5 ENSG00000227543 NEK8 CORO6 AC104564.2 SSH2 AC023389.1 EVI2B EVI2A LOC105371734 SLFN12 PEX12 CCL4 CCL4L2 LOC101929494 CDK12 TCAP IKZF3 ZPBP2
HDAC5 ARHGAP27 CDC27 FLJ40194 SGCA AC090618.1 RNU6-1158P SCPEP1 LOC101927557 CUEDC1 LOC124904154 RNVU1-34 SMG8 ENSG00000278863 CLTC AC091271.1 ENSG00000265031 ENSG00000266473 AC007448.5 ENSG00000289371 AC011933.4 SPHK1 NPLOC4 TSPAN10 SLC16A3
ENSG00000265179 AP000894.3 LINC01904 MYOM1 MYL12A MYL12B MYL12-AS1 TGIF1 ROCK1 MIR133A1 SS18 CDH2-AS1 MAPRE2 ARK2N LOC124904358 ENSG00000266256 TXNL4A ARID3A NDUFS7 SMIM24 ENSG00000289543 ARHGEF18 FCER2 RAB11B MIR4999
RAB11B-AS1 PDE4A DNM2 MIR638 LDLR KANK2 ZNF700 ENSG00000267179 ZNF443 ENSG00000268870 TRIR JUNB ENSG00000266913 ADGRE5 CHERP AC008764.6 MYO9B HAUS8 ZNF101 ZNF66 LINC00662 CEBPG FXYD5 U62631.1 ZNF585B
ZNF793 ZNF793-AS1 ZFP30 HNRNPL SYCN GMFG ENSG00000290031 PAF1 MED29 ENSG00000269584 HNRNPUL1 AC243960.3 ENSG00000289298 ZNF576 IRGQ SRRM5 ZNF230 ZNF230-DT CLPTM1 ENSG00000267348 AC005757.1 QPCTL SNRPD2 DMPK TPRX2
PLA2G4C AC011466.1 DBP SEC1P MAMSTR AC011450.1 PNKP KCNC3 NAPSA KLKP1 LILRB1 PPP6R1 RPL28 ZNF524 FIZ1 ZNF580 CCDC106 NLRP11 ZBTB45 ENSG00000236008 ID2-AS1 AC093904.1 ITGB1BP1 CPSF3 AC082651.4
CYS1 AC009486.1 ENSG00000235497 AC009228.1 ENSG00000232963 TRIM54 EIF2B4 SNX17 RNA5SP89 ATL2 GALM CALM2 ENSG00000273269 FOXN2 LOC105374593 RNU4-49P RTN4 VRK2 AC068193.1 PAPOLG XPO1 FAM161A AFTPH ENSG00000260101 ACTR2
ENSG00000273763 SPRED2 MEIS1 ENSG00000226819 SMANTIS PCBP1 PCBP1-AS1 C2orf42 TIA1 ENSG00000235035 MAT2A KDM3A IGKV4-1 IGKV5-2 NEURL3 ANKRD36 CHST10 AC007278.1 ENSG00000227623 UXS1 LIMS1 DDX18 TMEM37 RNU4ATAC ENSG00000265451
NIFK-AS1 MAP3K2 MAP3K2-DT PLEKHB2 LINC03124 LYPD1 CCNT2 ENSG00000224043 ARHGAP15 ZEB2 ZEB2-AS1 ENSG00000275372 NMI LINC01806 AC019197.1 SCN2A CSRNP3 ENSG00000254552 PPIG ENSG00000213160 LOC100289479 WIPF1 TTN CCDC141 ENSG00000202216
